# meiotic DNA repair synthesis

Organism: Danio rerio
Source: Gene Ontology annotations
Aspect: biological process
Evidence codes: IBA biological aspect of ancestor; IEA electronic annotation

During meiosis, the synthesis of DNA proceeding from the broken 3' single-strand DNA end that uses the homologous intact duplex as the template.

Genes annotated directly (2):
- sycp1 (synaptonemal complex protein 1): involved in, IBA
- spata22 (spermatogenesis associated 22): involved in, IEA

Identifier: GO:0000711
Parent terms: is a DNA synthesis involved in DNA repair; is a meiosis I cell cycle process
